Organism: Homo sapiens
Source: miEAA, GO Annotations indirect mature

microRNAs (13):
hsa-miR-10a-5p hsa-miR-10b-5p hsa-miR-125a-5p hsa-miR-125b-5p hsa-miR-193b-3p hsa-miR-331-3p hsa-miR-4319 hsa-miR-504-5p hsa-miR-513c-5p hsa-miR-514b-5p hsa-miR-610 hsa-miR-7848-3p hsa-miR-92b-3p

microRNA set: glutathione synthase activity (GO:0004363)
